Organism: Bos taurus
Source: Gene Ontology annotations
Aspect: biological process
Evidence codes: IBA biological aspect of ancestor; IEA electronic annotation; ISS sequence or structural similarity

Genes annotated directly (4):
- CDKL3 (cyclin dependent kinase like 3): involved in, IBA
- SS18L1 (SS18L1 subunit of BAF chromatin remodeling complex): involved in, IBA
- CAPRIN1 (cell cycle associated protein 1): involved in, ISS; IEA
- CUX2 (cut like homeobox 2): involved in, ISS (occurs in cortical layer II; occurs in cortical layer III); IEA

Genes annotated directly: involved in, IEA (6):
- CUL7 (cullin 7)
- OBSL1 (obscurin like cytoskeletal adaptor 1)
- CAPRIN2 (caprin family member 2)
- FBXW8 (F-box and WD repeat domain containing 8)
- ANKRD27 (ankyrin repeat domain 27)
- RAB21 (RAB21, member RAS oncogene family)

Further genes annotated to more specific terms (4):
CAMK2B, DHX36, PAFAH1B1, RELN

GO term: positive regulation of dendrite morphogenesis
Any process that activates or increases the frequency, rate or extent of dendrite morphogenesis.
Identifier: GO:0050775
Synonyms: up regulation of dendrite morphogenesis; up-regulation of dendrite morphogenesis; upregulation of dendrite morphogenesis
Parent terms: is a positive regulation of cell morphogenesis; is a positive regulation of cell projection organization; is a regulation of dendrite morphogenesis; is a positive regulation of neurogenesis
Regulates: positively regulates dendrite morphogenesis
Child terms with annotated genes: positive regulation of dendritic spine morphogenesis (7)
